Organism: Arabidopsis thaliana
Source: miEAA, miRBase Seed family mature

microRNAs (1):
- ath-miR414

microRNA set: CAUCUUC
